Curated Gene Ontology annotations of one organism
Evidence codes: ISS sequence or structural similarity

host cell cytoplasm (cellular component, GO:0030430)
- P08490 (Genome polyprotein): located in, ISS

Organism: Echovirus E9
